Disease: cyst benign
Species: Homo sapiens
Database: DisGeNET, all sources
UMLS: C0742960
Class: Disease or Syndrome

Score below 0.1, mostly text-mined (9):
- HP (haptoglobin)
- AMH (anti-Mullerian hormone)
- CCR5 (C-C motif chemokine receptor 5)
- CXCL10 (C-X-C motif chemokine ligand 10)
- MYD88 (MYD88 innate immune signal transduction adaptor)
- REN (renin)
- TP53 (tumor protein p53)
- BAP1 (BRCA1 associated deubiquitinase 1)
- SIX2 (SIX homeobox 2)
